positive regulation of endothelial cell migration
Homo sapiens, Harmonizome dataset GO Biological Process Annotations 2025

Any process that increases the rate, frequency, or extent of the orderly movement of an endothelial cell into the extracellular matrix to form an endothelium. (Gene Ontology, GO_0010595)

Link: http://amigo.geneontology.org/amigo/term/GO:0010595
Set type: biological process
Association: gene-biological process associations from curated gene annotations
Measurement: association by literature curation

Genes (89):
- BCAS3 (BCAS3 microtubule associated cell migration factor)
- GRN (granulin precursor)
- AKT3 (AKT serine/threonine kinase 3)
- EMC10 (ER membrane protein complex subunit 10)
- ATP5F1B (ATP synthase F1 subunit beta)
- MAP2K3 (mitogen-activated protein kinase kinase 3)
- RRAS (RAS related)
- AMOT (angiomotin)
- PLCG1 (phospholipase C gamma 1)
- AGXT (alanine--glyoxylate aminotransferase)
- SCARB1 (scavenger receptor class B member 1)
- FOXC2 (forkhead box C2)
- BSG (basigin (Ok blood group))
- BCAR1 (BCAR1 scaffold protein, Cas family member)
- SASH1 (SAM and SH3 domain containing 1)
- GATA2 (GATA binding protein 2)
- PRKCA (protein kinase C alpha)
- P2RX4 (purinergic receptor P2X 4)
- STAT5A (signal transducer and activator of transcription 5A)
- GATA3 (GATA binding protein 3)
- HSPB1 (heat shock protein family B (small) member 1)
- NANOS3 (nanos C2HC-type zinc finger 3)
- ABL1 (ABL proto-oncogene 1, non-receptor tyrosine kinase)
- AAMP (angio associated migratory cell protein)
- PTK2B (protein tyrosine kinase 2 beta)
- PRKD1 (protein kinase D1)
- TEK (TEK receptor tyrosine kinase)
- NUS1 (NUS1 dehydrodolichyl diphosphate synthase subunit)
- CRIPTO3 (cripto, EGF-CFC family member 3)
- PROX1 (prospero homeobox 1)
- FUT1 (fucosyltransferase 1 (H blood group))
- FOXP1 (forkhead box P1)
- PDGFB (platelet derived growth factor subunit B)
- FGF18 (fibroblast growth factor 18)
- ETS1 (ETS proto-oncogene 1, transcription factor)
- SMOC2 (SPARC related modular calcium binding 2)
- TMSB4X (thymosin beta 4 X-linked)
- PIK3CG (phosphatidylinositol-4,5-bisphosphate 3-kinase catalytic subunit gamma)
- ATP5F1A (ATP synthase F1 subunit alpha)
- WNT5A (Wnt family member 5A)
- PRKD2 (protein kinase D2)
- EGF (epidermal growth factor)
- THBS1 (thrombospondin 1)
- HIF1A (hypoxia inducible factor 1 subunit alpha)
- FGF13 (fibroblast growth factor 13)
- PDCD6 (programmed cell death 6)
- NRP1 (neuropilin 1)
- PDPK1 (3-phosphoinositide dependent protein kinase 1)
- GFUS (GDP-L-fucose synthase)
- PLPP3 (phospholipid phosphatase 3)
- ANGPT1 (angiopoietin 1)
- EDN1 (endothelin 1)
- NRP2 (neuropilin 2)
- AKT1 (AKT serine/threonine kinase 1)
- ATOH8 (atonal bHLH transcription factor 8)
- FLT4 (fms related receptor tyrosine kinase 4)
- LGMN (legumain)
- CD40 (CD40 molecule)
- FGFR1 (fibroblast growth factor receptor 1)
- ANGPT4 (angiopoietin 4)
- TMEM201 (transmembrane protein 201)
- VEGFA (vascular endothelial growth factor A)
- TGFB1 (transforming growth factor beta 1)
- CLSTN1 (calsyntenin 1)
- ZC3H12A (zinc finger CCCH-type containing 12A)
- PIK3CB (phosphatidylinositol-4,5-bisphosphate 3-kinase catalytic subunit beta)
- GNPDA1 (glucosamine-6-phosphate deaminase 1)
- DAND5 (DAN domain BMP antagonist family member 5)
- ANXA3 (annexin A3)
- PIGU (phosphatidylinositol glycan anchor biosynthesis class U)
- SPARC (secreted protein acidic and cysteine rich)
- CALR (calreticulin)
- ADAM17 (ADAM metallopeptidase domain 17)
- ROCK2 (Rho associated coiled-coil containing protein kinase 2)
- KDR (kinase insert domain receptor)
- ITGB1BP1 (integrin subunit beta 1 binding protein 1)
- SIRT1 (sirtuin 1)
- RNASE1 (ribonuclease A family member 1, pancreatic)
- ZNF580 (zinc finger protein 580)
- ITGB3 (integrin subunit beta 3)
- PLG (plasminogen)
- FGF1 (fibroblast growth factor 1)
- RIN2 (Ras and Rab interactor 2)
- SEMA5A (semaphorin 5A)
- RHOB (ras homolog family member B)
- SLTM (SAFB like transcription modulator)
- GPLD1 (glycosylphosphatidylinositol specific phospholipase D1)
- MAPK14 (mitogen-activated protein kinase 14)
- HMGB1 (high mobility group box 1)
